thiamine transport
Homo sapiens, Gene Ontology annotations

The directed movement of thiamine into, out of or within a cell, or between cells, by means of some agent such as a transporter or pore. Thiamine is vitamin B1, a water soluble vitamin present in fresh vegetables and meats, especially liver.

Identifier: GO:0015888
Synonyms: thiamin transport; vitamin B1 transport
Parent terms: is a vitamin transport; is a nitrogen compound transport; is a sulfur compound transport
Child terms with annotated genes: thiamine transmembrane transport (7)
Aspect: biological process
Evidence codes: IBA biological aspect of ancestor; IDA direct assay; IEA electronic annotation; IMP mutant phenotype; NAS non-traceable author statement

Genes annotated directly (5):
- SLC22A1 (solute carrier family 22 member 1): involved in, IDA PMID:24961373; IDA PMID:35469921
- SLCO5A1 (solute carrier organic anion transporter family member 5A1): involved in, IDA PMID:42231149
- SLC19A2 (solute carrier family 19 member 2): involved in, IMP PMID:10391222; IDA PMID:10542220; NAS PMID:10542220; IDA PMID:33008889; 3 more
- SLC19A3 (solute carrier family 19 member 3): involved in, IDA PMID:11731220; IDA PMID:33008889; IDA PMID:35512554; IMP PMID:35724964; 1 more
- SLC35F3 (solute carrier family 35 member F3): involved in, IDA PMID:24509276; IBA

Further genes annotated to more specific terms (4):
SLC47A1, SLC44A4, SLC22A2, SLC25A19
